# Sertraline hydrochloride

Organism: Homo sapiens
Source: DSigDB
Evidence: PubChem bioassay activity

Targets (14):
- IDH1 (isocitrate dehydrogenase (NADP(+)) 1): Potency 7.3078 uM
- AR (androgen receptor): Potency 29.8493 uM
- PPARG (peroxisome proliferator activated receptor gamma)
- TP53 (tumor protein p53): Potency 25.1189 uM
- ATXN2 (ataxin 2): Potency 28.1838 uM
- OXTR (oxytocin receptor)
- KCNK9 (potassium two pore domain channel subfamily K member 9)
- DRD1 (dopamine receptor D1)
- TDP1 (tyrosyl-DNA phosphodiesterase 1): Potency 14.9631 uM
- CYP3A4 (cytochrome P450 family 3 subfamily A member 4): Potency 10.0 uM
- MAP4K2 (mitogen-activated protein kinase kinase kinase kinase 2)
- ADRB2 (adrenoceptor beta 2)
- UBE2N (ubiquitin conjugating enzyme E2 N)
- TAAR1 (trace amine associated receptor 1)
